GO term: nonsense-mediated decay complex
Species: Homo sapiens
Database: Gene Ontology annotations
Description: A highly conserved protein complex that recognises and elicits the rapid degradation of mRNAs in which an amino-acid codon has changed to a nonsense codon; occurs when the 3' end is not protected by a 3'-poly(A) tail; degradation proceeds in the 3' to 5' direction.
Identifier: GO:0170010
Synonyms: Upf complex
Parent terms: is a catalytic complex
Aspect: cellular component
Evidence codes: IPI physical interaction; NAS non-traceable author statement

Genes annotated directly (6):
- UPF1 (UPF1 RNA helicase and ATPase): part of, NAS PMID:35640974
- UPF2 (UPF2 regulator of nonsense mediated mRNA decay): part of, NAS PMID:35640974
- SMG5 (SMG5 nonsense mediated mRNA decay factor): part of, IPI PMID:23348841
- SMG7 (SMG7 nonsense mediated mRNA decay factor): part of, IPI PMID:23348841
- UPF3B (UPF3B regulator of nonsense mediated mRNA decay): part of, NAS PMID:35640974
- UPF3A (UPF3A regulator of nonsense mediated mRNA decay): part of, NAS PMID:35640974
